# extrinsic component of postsynaptic early endosome membrane

Organism: Homo sapiens
Source: SynGO expert annotations, shown on human orthologs

Genes annotated directly (1):
- GRIPAP1 (GRIP1 associated protein 1): (Cultured neurons, Antibody, Electron Microscopy, Confocal, Protein-protein interaction) PMID 20098723

Identifier: GO:0098998
Parent terms: under postsynaptic early endosome membrane
